BL1585 (EGFR)
Homo sapiens, Harmonizome dataset NURSA Protein Complexes

Set type: protein complex
Association: protein-protein complex associations by identification of protein in complex recovered using IP-MS
Measurement: protein complex by immuno-precipitation followed by mass spectrometry

Genes (144):
RRN3, ARHGEF2, ANXA2, VCAN, CNN2, PSME3, ZEB2, DDX5, MROH2B, MAP4, EEF1G, DDIT4, TUBA3E, IQGAP1, PCBP2, SMAD4, SYNCRIP, LENG1, G3BP1, AHNAK, UBAP2L, DCD, DSP, HNRNPU, EIF4G3,
DDX6, LSR, YWHAZ, SEPTIN2, CST4, TUBB6, RASEF, CCAR2, EEF1A1, SEPTIN9, PCBP1, CNOT2, SERBP1, PKM, MAP7D3, SEC23IP, SEC16A, ZNFX1, LDB2, HSPA8, RFC4, SPATS2, FLNA, HSPA1B, TUBA1B,
C4B, RUVBL1, TUBA4A, PATL1, STAG1, EEF1D, CLIP1, HSPA2, CNOT3, PUM2, EIF2S3, CEP85, TANC1, SPTBN1, CNOT11, CDSN, RPL7, FLNB, ZNF598, CSTA, INPPL1, HSPD1, HSP90AB1, CNOT7, SEC13,
HRNR, CKAP5, HSPA6, MARS1, POLR1C, EPRS1, VARS1, GAPDH, DNM2, DIAPH3, IARS1, LOC100130283, CLTC, FLG2, JUP, BCAR1, DOCK1, TUBB, INF2, XPO4, UBA52, LARS1, TRIP13, PIP, CARS1,
CLASP1, TUBB4B, CNOT9, TLN2, RPLP0, PUM3, CNOT12, GSN, VIM, ACTA1, HSPA1L, TUBB2A, CCDC25, RUVBL2, CNOT1, KIF11, DAB2, LRRFIP1, SORD, HSPA5, AHCYL2, DDB1, TLN1, GIGYF2, TNIP1,
TUBB7P, BCAR3, CRBN, CCT6A, KLC3, SCRIB, LIFR, ALDOA, PPFIBP1, CCT3, HNRNPM, GCN1, EEF1A2, CCT2, TRIM21, HSP90AA1, FABP9, EIF4G1, CLASP2
